GO term: SOSS complex
Species: Arabidopsis thaliana
Database: Gene Ontology annotations
Description: A protein complex that functions downstream of the MRN complex to promote DNA repair and the G2/M checkpoint. The SOSS complex associates with single-stranded DNA at DNA lesions and is composed of SOSS-B (SOSS-B1/OBFC2B or SOSS-B2/OBFC2A), SOSS-A/INTS3 and SOSS-C/C9orf80.
Identifier: GO:0070876
Parent terms: is a nuclear protein-containing complex
Aspect: cellular component
Evidence codes: IBA biological aspect of ancestor

Genes annotated directly (1):
- AT5G63690 (Nucleic acid-binding, OB-fold-like protein): part of, IBA
